Gene set: interference
Species: Homo sapiens
Database: Harmonizome dataset GeneRIF Biological Term Annotations
Set type: biological term
Association: gene-biological term associations from literature-supported statements describing functions of genes
Measurement: association by literature curation

Genes (434):
SYCP3, JAK1, CTSB, MYCN, SMAD4, TNPO2, IDH1, EGFR, E2F1, CYP2C9, AGO4, ATMIN, IL6, PML, DNASE1, ACOT13, SGO1, CKMT1A, POSTN, PRKCA, TRAP1, ERG, TP53, CD82, FDX1,
TGFBR1, HNRNPD, EFNB1, ARRB1, SPRY2, ITGA4, CD209, JAG1, SRRT, DLL1, KDR, ZEB1, CCND3, DSG2, RAB1A, NFATC2IP, NTN1, SLC22A13, APOE, TNFRSF10A, CARD16, MIR182, ATM, TCP1, VEGFA,
RIGI, PTEN, TH, CXCL12, CA9, KIAA0319, SRF, CUL1, CCND1, MYOC, SP2, DCN, DBH, AGO3, BDKRB2, IRF1, LRRK2, APC2, RRM2, CDKN2A, ABCC4, EN2, IL1B, RARA, ELAVL1,
ARRB2, PIK3CA, SOST, TBCE, TPR, AGO2, KRAS, HDAC6, IL24, VRK1, CLIC1, TNPO1, HMGA1, CDK20, SDC2, LGALS3, HNF1B, ACADM, DCSTAMP, RRS1, ABCG2, PLD1, CHTF18, RELA, EIF3E,
GSK3B, CDX1, DYNLT1, SPP1, HNRNPK, GOLGA2, PCDH10, FYN, POLR1A, CHEK1, INS, SKP1, DYNLL1, PDCL, SNAI1, ERBB2, GTF2A1, UBE2D3, CDK2, SLC7A7, VKORC1, CD59, SNCA, ADIPOR1, IER3,
MMP2, CBL, SREBF1, RXRA, ZMPSTE24, COL1A1, UBQLN1, CRK, PPIA, UBQLN2, KLRK1, PCNA, ANXA5, SFRP1, ANAPC11, FASN, RAC1, MMP14, MPRIP, SET, EIF2AK3, FCMR, PER1, IL13, PTGER2,
SOX7, GRB2, MCM7, ERCC3, IFIH1, DRD1, DPYSL2, PTPRZ1, GPX1, IBA57, MS4A12, ACKR3, ASNS, UTS2, SOCS1, PPARG, CCR5, SNAI2, SP1, RB1, PAFAH1B1, LMNA, TFRC, CDC25A, FOXM1,
HIPK2, TG, RPS6KA1, RAC3, IFNB1, SP3, APC, PDE4D, MBL2, ST3GAL4, PF4, CDH1, PSMA1, DSC3, NOTCH1, ITGAM, ID1, MCL1, BSG, ABCB1, XPA, HIF1A, TEK, HDAC1, TERT,
TASP1, CCR2, RHOA, NF1, SUZ12, TP73, PSIP1, ESRRB, TAF9B, ADIPOR2, SLC25A5, SDCBP, GAS1, CLTCL1, CGGBP1, ADAM17, CXCL8, CSF3R, MAP3K5, ISCA2, NCSTN, EZR, ZNF266, EBAG9, DHFR,
BRCA1, TNFAIP3, MIR574, ADRM1, XBP1, BNIP3, CXCL11, ZBTB25, TAP1, CUL4B, CFTR, MAPK8, ACVR1, CXCR4, MECP2, CASP9, TARDBP, COL7A1, ACTR8, AGO1, CDH2, TIMM8A, NFIX, BRCA2, SDC1,
CCNE1, BCL2L1, SQSTM1, NEK2, SKI, RALA, KMT2A, RECK, CREB1, SMAD3, BCL2L11, CEBPB, F3, KLF8, STX5, STAT6, VAMP2, CTNNB1, TP63, PSENEN, PIN1, HSPB1, MAPK1, RBBP8, DDIT3,
DROSHA, IGF2BP3, BAX, PTPN6, CASP1, PTGER4, ID3, SESN2, ZFP36, HDLBP, MAPK3, PRKAA2, ANGPT1, ICAM1, NUCLEOLIN, ISCA1, ISG15, C5, SP4, NLRP3, VDR, MIR122, BACH2, MRTFA, VDAC1,
HK1, AKT1, DRD2, IGL, BRAF, DHX58, IL7, MET, TMBIM6, TRIM5, AKAP5, JUP, SELE, ANXA2, F10, IGFBP3, EIF4G1, CASP3, IGF1R, BMI1, PLK1, NLK, ANKK1, AQP8, PROM1,
NOX4, TFAP2C, TGFBI, IL1RN, MRTFB, SMURF2, HPSE, COL1A2, CDX2, PLAU, EGLN1, HBB, PSEN1, TLR4, RFC1, KIT, RIPK2, RAD51, IL7R, NUP98, TGFBR2, NTF3, BCL2, AHR, PPM1D,
CFP, CASP4, NFE2L2, MMP9, XIAP, DHX9, CCNA2, AURKB, DICER1, SIM2, TNFRSF14, CCNB2, CLOCK, BCHE, MAPK14, KLHDC8B, SIRT1, LGALS3BP, PARP1, FUT6, BAK1, TAGLN, TGFA, GOLGA1, FLT1,
NFKB1, BIRC5, STMN1, GMFG, CAMKK2, KCNB1, BDNF, ESRRG, JAK2, CTTN, TGFB1, PLCB1, STIM1, HNRNPA1, RACK1, HOXA10, HTT, BUB1, BTLA, C1QA, PTGS2, ITGB2, USP18, WT1, ADO,
SOD1, PPP4C, SLC2A1, ATF5, FAS, IGLC2, CDC25C, NR5A2, STAT3, CTSS, BCL3, CDK8, PTK2, APP, CCND2, STAT1, CLTC, CSK, POT1, TBCEL, ESRRA, CCNB1, URGCP, PXN, JUN,
BBC3, MECOM, APOBEC3G, PICALM, TYK2, BUB3, FMR1, DDX3X, PRNP
